PD138947
Homo sapiens, Probes & Drugs

Targets (6):
- CAVIN4 (caveolae associated protein 4): covalent
- CTSB (cathepsin B): covalent
- METAP1 (methionyl aminopeptidase 1): covalent
- MURB: covalent
- MURD: covalent
- MURE: covalent
